Microtus guentheri: curated Gene Ontology annotations
Source: UniProt-GOA
Evidence codes: ISS sequence or structural similarity

mitochondrial inner membrane (cellular component, GO:0005743)
- MT-CYB (Cytochrome b): located in, ISS
